Organism: Homo sapiens
Source: ChEA3 tissue library, innate immunity
Content: genes co-expressed with the factor in samples of this tissue

Co-expressed genes (300):
PDCD5P2, H4C10P, NDUFA3P1, AC066692.3, RP11-8P13.1, RPL7P25, AC068724.1, MYRFL, NDUFAF4P4, RP11-177A2.5, AC008264.4, RP11-972P1.8, AC004941.5, RP11-795A2.3, RP11-795A2.2, CTC-457E21.4, AIFM1P1, MYBPC1, KB-1205A7.1, RP4-800O15.3, RP1-131F15.2, RP5-1106H14.1, CTD-2017C7.3, ALG1L3P, RP11-293B20.2,
FAM170A, CRYZP1, RP3-405J10.5, TERF1P5, MAGEA9B, RP11-114F3.5, RP11-176H8.3, RP11-330C7.3, LRIT2, SLC25A15P5, GPR52, KCNK12, CH507-152C13.4, RP11-382B18.3, GREP1, HMGB3P22, RP11-39E3.4, YWHAEP7, RP11-578F21.1, RP11-631M21.7, SFTPA2, AC016894.1, CTB-102L5.4, DPY19L1P2, RPL18P10,
B3GALNT1P1, FAM32BP, FMO6P, OR7E97P, UPF3AP3, RP11-10K17.3, EXTL1, RP3-415N12.1, LEAP2, TTLL6, RP11-259P15.1, AL355480.4, GAPDHP62, HNRNPA1P64, RPL9P30, CYP4F62P, CYP4F60P, SPINK2, MRPL30P1, RP11-151F5.2, RPL7P26, AC133965.1, RP11-298A10.1, HARBI1, AMD1P3,
RP11-1415C14.3, RPL29P33, CLNK, AC007881.4, UPK3BP1, SFXN4, SHCBP1L, RPL17P22, TPI1P3, ST7, MARCHF10, DCLRE1C, CYP4F32P, RP11-124L9.1, NPM1P23, SNAP47, RPS19P3, ZNF816, LDHBP1, TTC3P1, PAX4, ACTG1P23, RP11-266L9.1, BIN2P1, ZC3HAV1L,
PRMT1P1, FAM241B, ATP5MFP6, RP11-77K12.7, ARGFX, BRDT, HIF3A, RP11-397E7.1, MGC2752, NPM1P37, MISP, RP11-260N14.1, FAM227B, ANKRD20A4P, AC023491.2, CYP2W1, KATNA1, ORC3, CYP2F2P, AC005086.2, MYADML, WNT4, IGHVIII-82, ELOCP19, AC004953.1,
RP11-241N4.2, RP5-1021I20.4, ALG1L2, TRMT2B, TMEM101, C17orf100, AC004076.7, SLC36A3, ELF5, GTF3C2, AC002400.1, DACT3, FAR2P3, TAF9BP1, FANCM, GPR31, AC004453.8, AC004824.1, AC004824.2, IQCB2P, RP11-193H5.2, PEX2, WDR4, RPL29P14, DHODH,
DND1, ZNF283, OR1AB1P, AL353898.1, FASTKD2, STRA6, NPIPB8, NKPD1, AC131263.1, IGHVII-30-43, RPL10P14, FARS2, PHB1P19, SLC29A2, APOF, PMS2P9, NECTIN4-AS1, KATNBL1P1, RP11-454F8.2, AC016734.2, E2F3P2, ZMAT5, PRSS40A, PFN1P8, PSMD6,
GPN1, MRPS27, CTB-159G17.3, USP9YP3, PIK3C2G, EEF1E1, AC007347.1, AC090154.1, CDH18, RPA2, AL691477.1, RASL10B, TMOD4, NOA1, ZNF563, ANKRD34C, ATP13A5, SMIM18, P2RY14, FRMPD1, AL645728.1, ERP27, RAD51B, FTH1P4, CLEC9A,
TPTEP1, ZNF700, AC005086.3, CTD-2583A14.10, STPG4, METTL25, INGX, TMEM167AP1, MTFR1L, TMEM221, AC093826.1, COG2, CNR2, RP11-941H19.1, IGHVII-20-3, AC097523.1, AC104451.2, JKAMP, CTSE, IAPP, MCEE, GRAMD2A, GOT2P3, MTERF3, EML2,
CEP128, RP11-270M14.1, NAPSB, PAH, ZNF141, AC073657.1, AMIGO3, PLEKHM3, CYP4B1, RP13-492C18.1, MRPL53P1, MT2P1, RP11-1079J22.1, NF2, TAF11, ACSM6, PTMAP5, CH17-12M21.1, VSIG1, NUP42, CTC-543D15.1, SLC7A13, MTERF1, RP1-292B18.1, KIAA0586,
HTATSF1P2, KCNJ16, GOT2P2, ADCY9, SFI1, SLC7A9, AKNAD1, DUS4L, VCF1, RPS15AP16, GTF3A, RPAP1, BTNL9, RP11-492D6.3, GRHPR, PTCD3, HIGD1AP16, RP11-570L14.1, NPM1P24, RP1-27O5.3, PBOV1, TUBA5P, CCSER1, RPS7P15, MRPS35,
OVCH2, MESP2, AC008759.1, COX6B2, EIF3L, CNFN, CDK4P1, HSD17B7, RPS26P11, HDDC3, HLA-DOB, HIF1AN, ZNF726, RCL1, TES, DEUP1, AC069542.1, AASDH, ZSCAN4, AL354828.2, C3orf52, RP11-176H8.1, SPDYE21, TMPRSS7, PPIAL4E

Transcription factor: ZNF485 (zinc finger protein 485)
